protein phosphatase 1 binding (GO:0008157)
Mus musculus, miEAA, GO Annotations indirect mature

microRNAs (36):
- mmu-miR-362-5p
- mmu-miR-3093-3p
- mmu-miR-181a-5p
- mmu-miR-124-3p
- mmu-miR-291b-3p
- mmu-miR-466h-3p
- mmu-miR-26a-5p
- mmu-miR-292a-5p
- mmu-miR-467e-5p
- mmu-miR-467h
- mmu-miR-15a-5p
- mmu-miR-136-5p
- mmu-miR-106b-5p
- mmu-miR-34a-5p
- mmu-miR-874-3p
- mmu-miR-125b-5p
- mmu-miR-7b-5p
- mmu-miR-20b-5p
- mmu-miR-669d-5p
- mmu-miR-467b-5p
- mmu-miR-664-3p
- mmu-miR-326-3p
- mmu-miR-706
- mmu-miR-17-3p
- mmu-miR-290a-5p
- mmu-miR-692
- mmu-miR-686
- mmu-miR-20a-5p
- mmu-miR-93-5p
- mmu-miR-106a-5p
- mmu-miR-125a-5p
- mmu-miR-330-5p
- mmu-miR-129-5p
- mmu-miR-340-5p
- mmu-miR-17-5p
- mmu-miR-3082-5p
